Gene set: Vitamin E Assay
Species: Homo sapiens
Database: Enrichr library DisGeNET
Set type: genes associated with a disease
Resource: https://www.disgenet.org

Genes (9):
ARMC8, CYP4F2, GATAD2A, LZTR1, NME9, PBX4, PKD1L2, PTPRT, SCARB1
